Organism: Homo sapiens
Source: Enrichr library DSigDB
Set type: genes related to a drug: targets, kinase assay hits, perturbation signatures and literature links
Resource: http://tanlab.ucdenver.edu/DSigDB/DSigDBv1.0/

Genes (28):
- AR (androgen receptor)
- CYP1A2 (cytochrome P450 family 1 subfamily A member 2)
- ABCB1 (ATP binding cassette subfamily B member 1)
- NFE2L2 (NFE2 like bZIP transcription factor 2)
- ATP4B (ATPase H+/K+ transporting subunit beta)
- VDR (vitamin D receptor)
- CYP2C9 (cytochrome P450 family 2 subfamily C member 9)
- CYP2D6 (cytochrome P450 family 2 subfamily D member 6 (gene/pseudogene))
- CYP3A4 (cytochrome P450 family 3 subfamily A member 4)
- CBX1 (chromobox 1)
- MAPT (microtubule associated protein tau)
- EHMT2 (euchromatic histone lysine methyltransferase 2)
- HSPB1 (heat shock protein family B (small) member 1)
- PPARG (peroxisome proliferator activated receptor gamma)
- KDM4A (lysine demethylase 4A)
- NR3C1 (nuclear receptor subfamily 3 group C member 1)
- CYP2C19 (cytochrome P450 family 2 subfamily C member 19)
- TRHR (thyrotropin releasing hormone receptor)
- AHR (aryl hydrocarbon receptor)
- BAZ2B (bromodomain adjacent to zinc finger domain 2B)
- CHRM4 (cholinergic receptor muscarinic 4)
- GFER (growth factor, augmenter of liver regeneration)
- MCL1 (MCL1 apoptosis regulator, BCL2 family member)
- MPI (mannose phosphate isomerase)
- KDM4E (lysine demethylase 4E)
- PLK1 (polo like kinase 1)
- ATP4A (ATPase H+/K+ transporting subunit alpha)
- HPGD (15-hydroxyprostaglandin dehydrogenase)

Set: omeprazole
